Set: Mitochondrial DNA Depletion Syndrome
Species: Homo sapiens
Database: Enrichr library GeDiPNet 2023
Set type: genes associated with a disease
Resource: http://gedipnet.bicnirrh.res.in/

Genes (9):
- EDAR (ectodysplasin A receptor)
- RRM2B (ribonucleotide reductase regulatory TP53 inducible subunit M2B)
- TYMP (thymidine phosphorylase)
- MT-TK (mitochondrially encoded tRNA lysine)
- DGUOK (deoxyguanosine kinase)
- SUCLG1 (succinate-CoA ligase GDP/ADP-forming subunit alpha)
- POLG (DNA polymerase gamma, catalytic subunit)
- SCO2 (synthesis of cytochrome C oxidase 2)
- TK2 (thymidine kinase 2)
